# Lung V2 (HLCA)-ann Level 3-Innate Lymphoid Cell NK

Organism: Homo sapiens
Source: Enrichr library Azimuth 2023
Set type: marker genes of a cell type
Resource: https://azimuth.hubmapconsortium.org/

Genes (9):
CCL4, CCL5, CD7, CST7, CTSW, GNLY, GZMB, NKG7, PRF1
